Organism: Sus scrofa
Source: miEAA, miRBase Seed family mature

microRNAs (1):
ssc-miR-7142-3p

microRNA set: UUGUUGG
